microRNA set: atrioventricular bundle cell differentiation (GO:0003167)
Species: Homo sapiens
Database: miEAA, GO Annotations indirect mature

microRNAs (1):
- hsa-miR-335-5p
